Compound: dioxybenzone
Species: Homo sapiens
Database: DSigDB
Evidence: PubChem bioassay activity

Targets (10):
- AHR (aryl hydrocarbon receptor)
- AR (androgen receptor): AR Potency (uM) 65.8059 uM
- CYP19A1 (cytochrome P450 family 19 subfamily A member 1)
- CYP1A2 (cytochrome P450 family 1 subfamily A member 2)
- CYP2C19 (cytochrome P450 family 2 subfamily C member 19): Potency 0.7943 uM
- HIF1A (hypoxia inducible factor 1 subunit alpha): Potency 5.0119 uM
- HPGD (15-hydroxyprostaglandin dehydrogenase): Potency 0.5012 uM; Potency 1.0 uM; Potency 2.5119 uM
- TNNC1 (troponin C1, slow skeletal and cardiac type)
- TNNI3 (troponin I3, cardiac type)
- TNNT2 (troponin T2, cardiac type)
